VALSARTAN
Homo sapiens, Probes & Drugs

Targets (4):
- GP6 (glycoprotein VI platelet): biochemical pActivity 4.0
- AGTR1 (angiotensin II receptor type 1): biochemical pActivity 8.72
- ABCB11 (ATP binding cassette subfamily B member 11): biochemical pActivity 4.51
- LTB4R2 (leukotriene B4 receptor 2): cellular pActivity 4.8
